Organism: Mus musculus
Source: Mouse Genome Informatics, Mammalian Phenotype annotations of single-gene genotypes

Genes whose perturbation gives this phenotype (5):
- Fgfr3 (fibroblast growth factor receptor 3): Fgfr3<tm1.1Aomw>/Fgfr3<tm1.1Aomw> PMID:19086028; Fgfr3<tm1.1Aomw>/Fgfr3<+> PMID:19086028
- Foxc1 (forkhead box C1): Foxc1<tm1Blh>/Foxc1<tm1Blh> PMID:9635428
- Ostm1 (osteopetrosis associated transmembrane protein 1): Ostm1<om>/Ostm1<om> PMID:23160729
- Rgsc5: Rgsc5/Rgsc5<+>
- Rspo2 (R-spondin 2): Rspo2<tm1Nuv>/Rspo2<tm1Nuv> PMID:21237142

Further genes annotated to more specific terms (1):
- Trps1 (transcriptional repressor GATA binding 1)

Phenotype: abnormal maxillary zygomatic process morphology
any structural anomaly of the rough triangular eminence situated at the angle of separation of the anterior, zygomatic, and orbital surfaces; in front, it forms part of the anterior surface; behind, it is concave, and forms part of the infratemporal fossa; above, it is rough and serrated for articulation with the zygomatic bone; below, it presents the prominent arched border which marks the division between the anterior and infratemporal surfaces
Identifier: MP:0030302
Synonyms: abnormal malar process of the maxilla morphology; abnormal maxilla zygomatic process morphology; abnormal zygomatic process of the maxilla morphology
Parent terms: is a abnormal maxilla morphology
Child terms with annotated genes: enlarged maxillary zygomatic process (1); maxillary zygomatic process hypoplasia (1)
